# protein phosphatase binding

Organism: Canis lupus familiaris
Source: Gene Ontology annotations
Aspect: molecular function
Evidence codes: IBA biological aspect of ancestor; IEA electronic annotation

Binding to a protein phosphatase.

Genes annotated directly: enables, IEA (47):
AMBRA1 ANAPC4 ANAPC5 ANAPC7 ANK1 AP3B1 BAD BCL2 CADM4 CSF1R EGFR EIF2AK3 FBXL2 FCRL6 GTF2F1 IQGAP1 JAK1 JAK3 KIFAP3 LCK LGALS3 LOC106557878 MAP3K5 MARK3 MET
MTMR3 MTMR4 MVP NEK2 PIK3R2 PPME1 PPP1R3C PPP1R3F PPP6R1 PPP6R2 PPP6R3 ROS1 SHOC2 SKAP1 STAT3 STAT6 STX17 TPRN TRAF2 VCP VRK3 YWHAE

Genes annotated directly: enables, IBA; IEA (6):
- CLEC12B (C-type lectin domain family 12 member B)
- MTMR9 (myotubularin related protein 9)
- CTNNB1 (catenin beta 1)
- A0A8I3Q402
- CD22 (CD22 molecule)
- CDH5 (cadherin 5)

Further genes annotated to more specific terms (30):
A0A8I3P812 AKAP5 ANKLE2 ATP2B4 CTTNBP2NL DYNLT4 FER GNA12 IGBP1 KCNQ1 MASTL MFHAS1 NFATC1 PHACTR4 PPP1R10 PPP1R11 PPP1R15A PPP1R15B PPP1R3A PPP1R3B PPP1R3D PPP1R3E SH3RF2 SLC9A1 SMG5
SMTNL1 SPHK1 STRN STRN3 STRN4

Identifier: GO:0019903
Parent terms: is a phosphatase binding
Child terms with annotated genes: protein phosphatase 1 binding (19); protein phosphatase 2B binding (4); protein phosphatase 2A binding (13)
